Organism: Homo sapiens
Source: miEAA, GO Annotations indirect mature

microRNAs (685):
hsa-let-7a-3p, hsa-let-7a-5p, hsa-let-7b-3p, hsa-let-7b-5p, hsa-let-7c-5p, hsa-let-7d-5p, hsa-let-7e-5p, hsa-let-7f-1-3p, hsa-let-7f-2-3p, hsa-miR-1-3p, hsa-miR-100-5p, hsa-miR-101-3p, hsa-miR-103a-3p, hsa-miR-103b, hsa-miR-105-5p, hsa-miR-106a-5p, hsa-miR-106b-5p, hsa-miR-107, hsa-miR-10a-3p, hsa-miR-10a-5p, hsa-miR-10b-5p, hsa-miR-1178-5p, hsa-miR-1180-3p, hsa-miR-1183, hsa-miR-1185-1-3p,
hsa-miR-1185-2-3p, hsa-miR-1185-5p, hsa-miR-1206, hsa-miR-122-5p, hsa-miR-1224-3p, hsa-miR-1224-5p, hsa-miR-1226-5p, hsa-miR-1233-5p, hsa-miR-1236-3p, hsa-miR-1237-5p, hsa-miR-1238-5p, hsa-miR-124-3p, hsa-miR-1247-3p, hsa-miR-1249-5p, hsa-miR-1250-3p, hsa-miR-1251-3p, hsa-miR-1252-5p, hsa-miR-125a-5p, hsa-miR-125b-5p, hsa-miR-1260a, hsa-miR-1260b, hsa-miR-1262, hsa-miR-1273h-5p, hsa-miR-1277-5p, hsa-miR-128-3p,
hsa-miR-1283, hsa-miR-129-5p, hsa-miR-1292-3p, hsa-miR-1293, hsa-miR-1297, hsa-miR-1303, hsa-miR-130a-3p, hsa-miR-130b-3p, hsa-miR-132-3p, hsa-miR-1321, hsa-miR-133a-3p, hsa-miR-1343-5p, hsa-miR-136-5p, hsa-miR-137-3p, hsa-miR-138-5p, hsa-miR-139-5p, hsa-miR-142-5p, hsa-miR-143-5p, hsa-miR-144-3p, hsa-miR-145-5p, hsa-miR-149-3p, hsa-miR-150-5p, hsa-miR-153-5p, hsa-miR-1537-5p, hsa-miR-155-5p,
hsa-miR-1587, hsa-miR-15a-5p, hsa-miR-15b-3p, hsa-miR-15b-5p, hsa-miR-16-5p, hsa-miR-17-5p, hsa-miR-181a-5p, hsa-miR-181b-5p, hsa-miR-182-5p, hsa-miR-1827, hsa-miR-188-5p, hsa-miR-190a-3p, hsa-miR-1910-3p, hsa-miR-1914-3p, hsa-miR-192-5p, hsa-miR-193a-5p, hsa-miR-193b-3p, hsa-miR-194-3p, hsa-miR-195-5p, hsa-miR-196b-5p, hsa-miR-197-3p, hsa-miR-1976, hsa-miR-19a-3p, hsa-miR-19b-3p, hsa-miR-200a-3p,
hsa-miR-200b-3p, hsa-miR-200c-3p, hsa-miR-203a-3p, hsa-miR-203b-3p, hsa-miR-204-5p, hsa-miR-205-5p, hsa-miR-206, hsa-miR-20a-5p, hsa-miR-20b-5p, hsa-miR-21-5p, hsa-miR-214-3p, hsa-miR-214-5p, hsa-miR-215-5p, hsa-miR-218-5p, hsa-miR-219a-1-3p, hsa-miR-22-3p, hsa-miR-24-3p, hsa-miR-2467-3p, hsa-miR-25-3p, hsa-miR-2681-5p, hsa-miR-26a-5p, hsa-miR-26b-5p, hsa-miR-27a-3p, hsa-miR-27a-5p, hsa-miR-27b-3p,
hsa-miR-2861, hsa-miR-297, hsa-miR-298, hsa-miR-300, hsa-miR-302a-3p, hsa-miR-302b-3p, hsa-miR-302c-3p, hsa-miR-302d-3p, hsa-miR-302e, hsa-miR-30a-5p, hsa-miR-30b-3p, hsa-miR-30b-5p, hsa-miR-30c-5p, hsa-miR-30d-5p, hsa-miR-30e-5p, hsa-miR-31-3p, hsa-miR-3120-3p, hsa-miR-3121-3p, hsa-miR-3127-3p, hsa-miR-3130-5p, hsa-miR-3135a, hsa-miR-3135b, hsa-miR-3145-5p, hsa-miR-3148, hsa-miR-3150a-3p,
hsa-miR-3150b-3p, hsa-miR-3152-5p, hsa-miR-3153, hsa-miR-3158-5p, hsa-miR-3160-3p, hsa-miR-3161, hsa-miR-3165, hsa-miR-3173-3p, hsa-miR-3174, hsa-miR-3175, hsa-miR-3178, hsa-miR-3179, hsa-miR-3180, hsa-miR-3180-3p, hsa-miR-3180-5p, hsa-miR-3184-5p, hsa-miR-3185, hsa-miR-3190-3p, hsa-miR-3195, hsa-miR-3196, hsa-miR-32-5p, hsa-miR-3202, hsa-miR-320a-3p, hsa-miR-320b, hsa-miR-320c,
hsa-miR-320d, hsa-miR-320e, hsa-miR-323b-3p, hsa-miR-328-5p, hsa-miR-329-3p, hsa-miR-331-3p, hsa-miR-335-5p, hsa-miR-339-5p, hsa-miR-33b-5p, hsa-miR-340-5p, hsa-miR-342-3p, hsa-miR-346, hsa-miR-34a-5p, hsa-miR-34b-3p, hsa-miR-34b-5p, hsa-miR-3606-3p, hsa-miR-3609, hsa-miR-3612, hsa-miR-3613-3p, hsa-miR-3616-3p, hsa-miR-3616-5p, hsa-miR-362-3p, hsa-miR-3620-5p, hsa-miR-363-3p, hsa-miR-363-5p,
hsa-miR-3652, hsa-miR-3659, hsa-miR-3664-5p, hsa-miR-367-3p, hsa-miR-3674, hsa-miR-3675-3p, hsa-miR-3679-3p, hsa-miR-3689a-3p, hsa-miR-3689a-5p, hsa-miR-3689b-3p, hsa-miR-3689b-5p, hsa-miR-3689c, hsa-miR-3689d, hsa-miR-3689e, hsa-miR-3689f, hsa-miR-3692-3p, hsa-miR-3692-5p, hsa-miR-3714, hsa-miR-372-3p, hsa-miR-373-3p, hsa-miR-374b-5p, hsa-miR-375-3p, hsa-miR-376a-5p, hsa-miR-377-5p, hsa-miR-378g,
hsa-miR-381-3p, hsa-miR-382-3p, hsa-miR-383-3p, hsa-miR-383-5p, hsa-miR-3921, hsa-miR-3924, hsa-miR-3925-3p, hsa-miR-3926, hsa-miR-3940-3p, hsa-miR-3941, hsa-miR-3960, hsa-miR-412-3p, hsa-miR-421, hsa-miR-423-3p, hsa-miR-423-5p, hsa-miR-424-5p, hsa-miR-425-5p, hsa-miR-4252, hsa-miR-4257, hsa-miR-4258, hsa-miR-4261, hsa-miR-4263, hsa-miR-4264, hsa-miR-4271, hsa-miR-4278,
hsa-miR-4279, hsa-miR-4284, hsa-miR-429, hsa-miR-4293, hsa-miR-431-5p, hsa-miR-4318, hsa-miR-4325, hsa-miR-433-3p, hsa-miR-4418, hsa-miR-4421, hsa-miR-4423-5p, hsa-miR-4429, hsa-miR-4430, hsa-miR-4434, hsa-miR-4436b-3p, hsa-miR-4436b-5p, hsa-miR-4438, hsa-miR-4443, hsa-miR-4446-5p, hsa-miR-4465, hsa-miR-4467, hsa-miR-4471, hsa-miR-4477b, hsa-miR-4481, hsa-miR-4482-5p,
hsa-miR-4483, hsa-miR-4484, hsa-miR-4486, hsa-miR-4487, hsa-miR-4488, hsa-miR-4492, hsa-miR-4498, hsa-miR-4505, hsa-miR-4508, hsa-miR-4510, hsa-miR-4516, hsa-miR-452-5p, hsa-miR-4524b-3p, hsa-miR-4531, hsa-miR-4537, hsa-miR-455-3p, hsa-miR-4632-5p, hsa-miR-4633-3p, hsa-miR-4640-5p, hsa-miR-4643, hsa-miR-4649-3p, hsa-miR-4653-5p, hsa-miR-4656, hsa-miR-4658, hsa-miR-4659a-3p,
hsa-miR-4659b-3p, hsa-miR-466, hsa-miR-4662a-5p, hsa-miR-4666a-3p, hsa-miR-4667-3p, hsa-miR-4667-5p, hsa-miR-4668-5p, hsa-miR-4672, hsa-miR-4675, hsa-miR-4676-5p, hsa-miR-4677-3p, hsa-miR-4679, hsa-miR-4684-3p, hsa-miR-4684-5p, hsa-miR-4691-5p, hsa-miR-4693-3p, hsa-miR-4694-3p, hsa-miR-4697-3p, hsa-miR-4697-5p, hsa-miR-4700-5p, hsa-miR-4701-3p, hsa-miR-4704-3p, hsa-miR-4714-5p, hsa-miR-4716-3p, hsa-miR-4719,
hsa-miR-4722-3p, hsa-miR-4722-5p, hsa-miR-4724-3p, hsa-miR-4725-3p, hsa-miR-4726-5p, hsa-miR-4728-5p, hsa-miR-4731-3p, hsa-miR-4731-5p, hsa-miR-4732-5p, hsa-miR-4734, hsa-miR-4735-5p, hsa-miR-4739, hsa-miR-4741, hsa-miR-4742-3p, hsa-miR-4745-5p, hsa-miR-4747-5p, hsa-miR-4753-3p, hsa-miR-4753-5p, hsa-miR-4755-3p, hsa-miR-4756-5p, hsa-miR-4758-5p, hsa-miR-4760-3p, hsa-miR-4760-5p, hsa-miR-4763-5p, hsa-miR-4766-5p,
hsa-miR-4769-3p, hsa-miR-4773, hsa-miR-4777-5p, hsa-miR-4778-5p, hsa-miR-4780, hsa-miR-4781-3p, hsa-miR-4784, hsa-miR-4786-3p, hsa-miR-4789-3p, hsa-miR-4789-5p, hsa-miR-4793-3p, hsa-miR-4793-5p, hsa-miR-4795-5p, hsa-miR-4797-3p, hsa-miR-4801, hsa-miR-4803, hsa-miR-483-5p, hsa-miR-484, hsa-miR-485-5p, hsa-miR-486-3p, hsa-miR-488-5p, hsa-miR-491-5p, hsa-miR-495-5p, hsa-miR-497-5p, hsa-miR-5001-5p,
hsa-miR-5002-3p, hsa-miR-5002-5p, hsa-miR-5008-5p, hsa-miR-500a-3p, hsa-miR-5011-5p, hsa-miR-504-3p, hsa-miR-505-3p, hsa-miR-508-5p, hsa-miR-5089-5p, hsa-miR-509-3-5p, hsa-miR-509-5p, hsa-miR-512-3p, hsa-miR-513a-3p, hsa-miR-513a-5p, hsa-miR-513c-3p, hsa-miR-514a-5p, hsa-miR-515-5p, hsa-miR-516b-5p, hsa-miR-5189-3p, hsa-miR-518c-5p, hsa-miR-518d-5p, hsa-miR-518e-5p, hsa-miR-518f-5p, hsa-miR-5192, hsa-miR-5194,
hsa-miR-5196-3p, hsa-miR-5196-5p, hsa-miR-519a-5p, hsa-miR-519b-5p, hsa-miR-519c-5p, hsa-miR-519d-3p, hsa-miR-519d-5p, hsa-miR-519e-5p, hsa-miR-520a-3p, hsa-miR-520a-5p, hsa-miR-520b-3p, hsa-miR-520c-3p, hsa-miR-520c-5p, hsa-miR-520d-3p, hsa-miR-520e-3p, hsa-miR-520g-3p, hsa-miR-520h, hsa-miR-522-5p, hsa-miR-523-5p, hsa-miR-525-5p, hsa-miR-526a-5p, hsa-miR-526b-3p, hsa-miR-526b-5p, hsa-miR-532-5p, hsa-miR-539-5p,
hsa-miR-544a, hsa-miR-545-5p, hsa-miR-548aa, hsa-miR-548ac, hsa-miR-548ae-3p, hsa-miR-548ah-3p, hsa-miR-548ah-5p, hsa-miR-548aj-3p, hsa-miR-548am-3p, hsa-miR-548an, hsa-miR-548ap-3p, hsa-miR-548aq-3p, hsa-miR-548as-3p, hsa-miR-548at-3p, hsa-miR-548at-5p, hsa-miR-548av-5p, hsa-miR-548ay-3p, hsa-miR-548bb-3p, hsa-miR-548c-3p, hsa-miR-548d-3p, hsa-miR-548e-5p, hsa-miR-548h-3p, hsa-miR-548j-3p, hsa-miR-548k, hsa-miR-548t-3p,
hsa-miR-548v, hsa-miR-548x-3p, hsa-miR-548z, hsa-miR-5579-5p, hsa-miR-558, hsa-miR-5584-5p, hsa-miR-5589-3p, hsa-miR-5589-5p, hsa-miR-5590-3p, hsa-miR-567, hsa-miR-5687, hsa-miR-5689, hsa-miR-5690, hsa-miR-5693, hsa-miR-5694, hsa-miR-5696, hsa-miR-5697, hsa-miR-5698, hsa-miR-5699-3p, hsa-miR-570-3p, hsa-miR-5703, hsa-miR-573, hsa-miR-574-3p, hsa-miR-574-5p, hsa-miR-575,
hsa-miR-576-5p, hsa-miR-578, hsa-miR-5787, hsa-miR-579-3p, hsa-miR-580-3p, hsa-miR-582-5p, hsa-miR-593-3p, hsa-miR-596, hsa-miR-603, hsa-miR-604, hsa-miR-605-3p, hsa-miR-6071, hsa-miR-6077, hsa-miR-6079, hsa-miR-6083, hsa-miR-6086, hsa-miR-6089, hsa-miR-6124, hsa-miR-6127, hsa-miR-6129, hsa-miR-613, hsa-miR-6130, hsa-miR-6133, hsa-miR-6134, hsa-miR-615-3p,
hsa-miR-615-5p, hsa-miR-6165, hsa-miR-619-5p, hsa-miR-623, hsa-miR-642a-3p, hsa-miR-642b-3p, hsa-miR-647, hsa-miR-6499-3p, hsa-miR-650, hsa-miR-6500-5p, hsa-miR-6501-5p, hsa-miR-6504-3p, hsa-miR-6506-5p, hsa-miR-6507-3p, hsa-miR-6508-3p, hsa-miR-6508-5p, hsa-miR-6509-3p, hsa-miR-651-3p, hsa-miR-6511a-5p, hsa-miR-6512-3p, hsa-miR-6514-3p, hsa-miR-6515-3p, hsa-miR-6516-5p, hsa-miR-652-3p, hsa-miR-655-5p,
hsa-miR-656-3p, hsa-miR-660-3p, hsa-miR-660-5p, hsa-miR-664a-3p, hsa-miR-664b-3p, hsa-miR-665, hsa-miR-671-5p, hsa-miR-6716-5p, hsa-miR-6720-5p, hsa-miR-6727-3p, hsa-miR-6732-3p, hsa-miR-6732-5p, hsa-miR-6733-5p, hsa-miR-6734-5p, hsa-miR-6735-3p, hsa-miR-6735-5p, hsa-miR-6736-5p, hsa-miR-6738-5p, hsa-miR-6739-3p, hsa-miR-6739-5p, hsa-miR-6741-5p, hsa-miR-6743-3p, hsa-miR-6745, hsa-miR-6747-3p, hsa-miR-6748-3p,
hsa-miR-6749-5p, hsa-miR-6750-5p, hsa-miR-6754-3p, hsa-miR-6756-3p, hsa-miR-6756-5p, hsa-miR-6758-3p, hsa-miR-6758-5p, hsa-miR-6760-5p, hsa-miR-6762-3p, hsa-miR-6763-5p, hsa-miR-6766-5p, hsa-miR-6768-3p, hsa-miR-6769a-3p, hsa-miR-6771-3p, hsa-miR-6772-3p, hsa-miR-6777-5p, hsa-miR-6778-5p, hsa-miR-6779-5p, hsa-miR-6780a-5p, hsa-miR-6780b-3p, hsa-miR-6780b-5p, hsa-miR-6781-5p, hsa-miR-6782-3p, hsa-miR-6783-5p, hsa-miR-6785-5p,
hsa-miR-6790-5p, hsa-miR-6792-3p, hsa-miR-6792-5p, hsa-miR-6794-3p, hsa-miR-6794-5p, hsa-miR-6795-3p, hsa-miR-6797-5p, hsa-miR-6799-5p, hsa-miR-6800-5p, hsa-miR-6805-5p, hsa-miR-6807-5p, hsa-miR-6808-5p, hsa-miR-6809-3p, hsa-miR-6811-3p, hsa-miR-6816-5p, hsa-miR-6817-5p, hsa-miR-6818-3p, hsa-miR-6822-5p, hsa-miR-6825-5p, hsa-miR-6826-3p, hsa-miR-6828-5p, hsa-miR-6829-5p, hsa-miR-6832-5p, hsa-miR-6833-5p, hsa-miR-6834-5p,
hsa-miR-6835-3p, hsa-miR-6836-3p, hsa-miR-6838-3p, hsa-miR-6838-5p, hsa-miR-6842-3p, hsa-miR-6844, hsa-miR-6847-3p, hsa-miR-6849-3p, hsa-miR-6851-5p, hsa-miR-6853-3p, hsa-miR-6854-5p, hsa-miR-6856-5p, hsa-miR-6858-3p, hsa-miR-6864-5p, hsa-miR-6866-3p, hsa-miR-6866-5p, hsa-miR-6868-3p, hsa-miR-6870-3p, hsa-miR-6874-5p, hsa-miR-6877-5p, hsa-miR-6878-5p, hsa-miR-6879-5p, hsa-miR-6880-5p, hsa-miR-6882-3p, hsa-miR-6883-5p,
hsa-miR-6884-5p, hsa-miR-6885-3p, hsa-miR-6885-5p, hsa-miR-6887-3p, hsa-miR-6889-5p, hsa-miR-6891-5p, hsa-miR-6893-5p, hsa-miR-6895-3p, hsa-miR-7-1-3p, hsa-miR-7-2-3p, hsa-miR-7-5p, hsa-miR-7106-5p, hsa-miR-7114-5p, hsa-miR-7151-3p, hsa-miR-7155-5p, hsa-miR-7158-3p, hsa-miR-7162-3p, hsa-miR-744-3p, hsa-miR-7515, hsa-miR-762, hsa-miR-766-3p, hsa-miR-766-5p, hsa-miR-767-5p, hsa-miR-769-3p, hsa-miR-7702,
hsa-miR-7703, hsa-miR-7704, hsa-miR-7705, hsa-miR-7843-5p, hsa-miR-7847-3p, hsa-miR-7853-5p, hsa-miR-7854-3p, hsa-miR-7977, hsa-miR-8054, hsa-miR-8055, hsa-miR-8059, hsa-miR-8060, hsa-miR-8061, hsa-miR-8067, hsa-miR-8071, hsa-miR-8072, hsa-miR-8081, hsa-miR-8089, hsa-miR-8485, hsa-miR-877-5p, hsa-miR-889-5p, hsa-miR-9-3p, hsa-miR-9-5p, hsa-miR-921, hsa-miR-92a-3p,
hsa-miR-92b-3p, hsa-miR-93-3p, hsa-miR-93-5p, hsa-miR-939-5p, hsa-miR-940, hsa-miR-942-5p, hsa-miR-96-3p, hsa-miR-96-5p, hsa-miR-98-3p, hsa-miR-98-5p

microRNA set: mRNA transcription by RNA polymerase II (GO:0042789)
